# negative regulation of cardiac muscle contraction (GO:0055118)

Organism: Rattus norvegicus
Source: miEAA, GO Annotations mature

microRNAs (1):
- rno-miR-30e-5p
